# GOBP_HEMOGLOBIN_METABOLIC_PROCESS

Organism: Mus musculus
Source: MSigDB 2026.2.Mm, GO biological process

hemoglobin metabolic process

Members (23):
Abcb10 Add1 Alas1 Alas2 Ambp Blvra Cat Eif2ak1 Epb42 Epo Fech Hemgn Hif1a Hpx Inha Inhba Klf4 Ldb1 Lyn Slc25a37 Slc6a9 Snx3 Tet2

Exact source: GO:0020027
